# negative regulation of nitric oxide biosynthetic process

Organism: Gallus gallus
Source: Gene Ontology annotations
Aspect: biological process
Evidence codes: IDA direct assay; IEA electronic annotation; ISS sequence or structural similarity

Any process that stops, prevents, or reduces the frequency, rate or extent of the chemical reactions and pathways resulting in the formation of nitric oxide.

Genes annotated directly (5):
- ROCK2 (Rho associated coiled-coil containing protein kinase 2): involved in, IEA
- KHSRP (KH-type splicing regulatory protein): involved in, ISS
- IL10 (interleukin 10): involved in, IDA PMID:15294985
- ZC3H12A (zinc finger CCCH-type containing 12A): involved in, IEA
- ATP2B4 (ATPase plasma membrane Ca2+ transporting 4): involved in, IEA

Identifier: GO:0045019
Synonyms: down regulation of nitric oxide biosynthetic process; down-regulation of nitric oxide biosynthetic process; downregulation of nitric oxide biosynthetic process; negative regulation of nitric oxide anabolism; negative regulation of nitric oxide biosynthesis; negative regulation of nitric oxide formation
Parent terms: is a negative regulation of biosynthetic process; is a regulation of nitric oxide biosynthetic process
Regulates: negatively regulates nitric oxide biosynthetic process
